spitzenkorper
Aspergillus nidulans FGSC A4, Gene Ontology annotations

Structure within the hyphal tip of filamentous fungi that acts as an organizing center for hyphal tip growth; may function to supply vesicles to the elongating tip and/or to organize cytoskeletal microfilaments.

Identifier: GO:0031521
Parent terms: is a protein-containing complex; part of hyphal tip; part of endomembrane system
Aspect: cellular component
Evidence codes: IDA direct assay

Genes annotated directly (5):
- teaA (protein teaA): part of, IDA PMID:18003978
- ANIA_08862 (myosin 2): part of, IDA PMID:22359575
- ANIA_04281 (Rab family GTPase ypt1): part of, IDA PMID:23714354
- ANIA_06112 (aminophospholipid-translocating P4-type ATPase DRS2): part of, IDA PMID:28034798
- teaR (protein teaR): part of, IDA PMID:18003978
